gga-miR-1747-3p
Gallus gallus, miRDB v6.0

Method: targets predicted by MirTarget, scored from 50 to 100; a score above 80 is most likely real

Predicted targets, score 80 to 90 (35):
- SYK (spleen associated tyrosine kinase)
- ABHD2 (abhydrolase domain containing 2)
- APH1A (aph-1 homolog A, gamma-secretase subunit)
- ADAM17 (ADAM metallopeptidase domain 17)
- NOX4 (NADPH oxidase 4)
- PLPPR1 (phospholipid phosphatase related 1)
- ABI1 (abl interactor 1)
- CDK6 (cyclin dependent kinase 6)
- PPP3R1 (protein phosphatase 3 regulatory subunit B, alpha)
- KLHDC7A (kelch domain containing 7A)
- DNAJB9 (DnaJ heat shock protein family (Hsp40) member B9)
- KIAA0232 (KIAA0232)
- TAFA1 (TAFA chemokine like family member 1)
- ARRDC3 (arrestin domain containing 3)
- CA8 (carbonic anhydrase 8)
- MBNL3 (muscleblind like splicing regulator 3)
- THAP11 (THAP domain containing 11)
- KCNG3 (potassium voltage-gated channel modifier subfamily G member 3)
- NDST4 (N-deacetylase and N-sulfotransferase 4)
- ERC1 (ELKS/RAB6-interacting/CAST family member 1)
- HJURP (Holliday junction recognition protein)
- USH2A (usherin)
- ELF1 (E74 like ETS transcription factor 1)
- SMCO4 (single-pass membrane protein with coiled-coil domains 4)
- UBE2D3 (ubiquitin conjugating enzyme E2 D3)
- PTHLH (parathyroid hormone like hormone)
- STRN (striatin)
- PICALM (phosphatidylinositol binding clathrin assembly protein)
- FOXK1 (forkhead box K1)
- VAT1L (vesicle amine transport 1 like)
- PRDM11 (PR/SET domain 11)
- CDH18 (cadherin 18)
- HSD17B13 (hydroxysteroid 17-beta dehydrogenase 13)
- PCDH9 (protocadherin 9)
- ST13 (ST13 Hsp70 interacting protein)

Predicted targets, score 90 to 100 (10):
- NFXL1 (nuclear transcription factor, X-box binding like 1)
- UHRF2 (ubiquitin like with PHD and ring finger domains 2)
- RABGAP1L (RAB GTPase activating protein 1 like)
- PDC (phosducin)
- FAM169B (family with sequence similarity 169 member B)
- TENM2 (teneurin transmembrane protein 2)
- TGFBR1 (transforming growth factor beta receptor 1)
- HIPK3 (homeodomain interacting protein kinase 3)
- SEMA4D (semaphorin 4D)
- GPR19 (G protein-coupled receptor 19)

Transcript models since retired from RefSeq, score 80 or more (48):
XM_015293255, XM_015293258, XM_015288706, XM_015293256, XM_015280734, XM_015280263, XM_015292272, XM_015293257, XM_015280261, XM_015292139, XM_015292919, XM_015287192, XM_015286786, XM_015287193, XM_015280259, XM_015280262, XM_015287191, XM_015292917, XM_004937931, XM_015290301, XM_426509, XM_015292908, XM_015292909, XM_015292910, XM_015292135,
XM_015280258, XM_015286758, XM_015286793, XM_015280738, XM_015295787, XM_015292912, XM_015292907, XM_015280040, XM_015292911, XM_015292914, XM_015280264, XM_015290302, XM_015280746, XM_015292918, XM_015290300, XM_003641317, XM_015292913, XM_015296247, XM_015292915, XM_015286800, XM_015292271, XM_015292916, XM_015280742
